Organism: Mus musculus
Source: Alliance of Genome Resources disease annotations
Evidence codes: IEA electronic annotation; TAS traceable author statement

Associated genes (1):
- Dsg4 (desmoglein 4): implicated, TAS (Dsg4<lah>) PMID:8752833; TAS (Dsg4<lah-J>) PMID:10839719 | implicated via orthology, IEA based on DSG4 (Hsa)

Disease: hypotrichosis 6
A hypotrichosis that has material basis in a autosomal recessive mutation of the DSG4 gene on chromosome 18q12.1.
Identifier: DOID:0110703
Synonyms: DSG4-RELATED CONDITION; HTL; HYPT6; LAH; LAH1; localized hypotrichosis, autosomal recessive
Parent terms: is a autosomal recessive disease; is a hypotrichosis
